Gene set: slurred speech
Species: Homo sapiens
Database: Harmonizome dataset HPO Gene-Disease Associations
Description: Abnormal coordination of muscles involved in speech. (Human Phenotype Ontology, HP_0001350)
Link: http://compbio.charite.de/hpoweb/showterm?id=HP:0001350
Set type: phenotype
Association: gene-phenotype associations by mapping disease genes to disease phenotypes
Measurement: association by data aggregation

Genes (7):
KCNA1, EZH2, GLB1, CA8, NEU1, SLC1A3, ABCD1
